Organism: Homo sapiens
Source: Enrichr library Rare Diseases AutoRIF ARCHS4 Predictions
Set type: genes associated with a disease
Resource: https://amp.pharm.mssm.edu/geneshot/

Genes (200):
ABL1, ACIN1, AKT1, ANAPC2, ANKRD52, AP3D1, ARHGAP35, ATN1, ATXN2L, BAG6, BAZ1B, BLTP2, CAD, CARM1, CBX2, CCAR2, CDC25A, CDC42BPB, CDK16, CHAF1A, CHD4, CHERP, CHTF18, CIC, CKAP5,
CMTR1, CNOT1, CNOT12, CNOT3, CPSF7, CTB-50L17.10, DAG1, DAZAP1, DCAF15, DDB1, DDX11, DHFR, DHX37, DIDO1, DOT1L, DVL3, DYNC1H1, EEF2, EIF3B, EIF4G1, EP400, ERF, ESPL1, FADS2, FAM168B,
FANCI, FBXL19, FOXM1, FUBP3, FUS, GANAB, GATAD2A, GCN1, GLYR1, GNB1, GTF2I, GTF3C1, H2AX, HCFC1, HDGF, HDLBP, HIRA, HNRNPA3, HNRNPAB, HNRNPL, HNRNPU, HNRNPUL1, HNRNPUL2, HUWE1, ILF3,
INCENP, INPPL1, INTS1, IPO5, IPO7, KDM3B, KDM5C, KHSRP, KIFC1, KPNB1, LARP1, LLGL1, LMNB1, LMNB2, LONP1, MAZ, MCM2, MCM3AP, MCM4, MCM7, MDC1, MEGF8, MKI67, MLLT1, MTA1,
MTOR, MYBBP1A, MYBL2, NACC1, NCAPD2, NCAPD3, NCAPG2, NCOR2, NDST1, NELFB, NEMP1, NEURL4, NFE2L1, NONO, NOP9, NSD2, NT5DC2, NUMA1, NUP153, NUP205, PARP1, PHRF1, PLCG1, POLD1, POLR2A,
POM121, PPP5C, PRKCSH, PRKDC, PRPF19, PRPF8, PRR12, PRRC2A, PRRC2B, PSMD3, PTBP1, PTMS, PTPN11, PTPRS, RAD23B, RANGAP1, RAVER1, RBM15B, RCC2, RNF40, SBF1, SCAF1, SCRIB, SEC16A, SELENON,
SENP3, SEPTIN9, SETD1A, SF3B3, SFPQ, SKI, SLC4A2, SMARCA4, SMARCD1, SMC4, SMG5, SMPD4, SND1, SNRNP200, SPAG5, SPINDOC, SRCAP, SREBF2, SRRM2, SRRT, SSRP1, STRN4, SUPT6H, SYMPK, SZRD1,
TAF15, TAOK2, TBCD, TCF3, THOP1, TICRR, TNPO2, TPX2, TRIM28, TRRAP, TTYH3, U2AF2, UBA1, UBQLN4, UBR4, UBTF, UPF1, USP5, VARS1, WDR5, WNK1, XPO1, YBX1, ZBTB12, ZC3H7B

Gene set: Choroid plexus carcinoma
